Disease: Lupus Vulgaris
Species: Homo sapiens
Database: DisGeNET, all sources
UMLS: C0024131
Class: Disease or Syndrome

Score 0.3 or more (2):
CR2, C2

Score 0.1 to 0.3 (15):
- CD40LG (CD40 ligand)
- DNMT1 (DNA methyltransferase 1)
- FCGR2B (Fc gamma receptor IIb)
- IFNA1 (interferon alpha 1)
- IFNA13 (interferon alpha 13)
- IL2 (interleukin 2)
- IL6 (interleukin 6)
- IL10 (interleukin 10)
- IL17A (interleukin 17A)
- IRF5 (interferon regulatory factor 5)
- TRIM21 (tripartite motif containing 21)
- TNF (tumor necrosis factor)
- TLR7 (toll like receptor 7)
- TLR9 (toll like receptor 9)
- IL21 (interleukin 21)

Score below 0.1, mostly text-mined (509):
CD70, TNFSF13B, ESR1, MTOR, ITGAM, RO60, TLR5, TREX1, BTK, IL1B, BLK, CTLA4, FLI1, MAPK1, TRBV20OR9-2, TP53BP1, IL22, CD28, ACE, EPHB2, EZH2, FCGR3A, HLA-DRB1, IFNG, ITGAL,
PRL, RAB4A, CCL2, SPP1, ICOS, FOXP3, RNPC3, IFIH1, C1QA, C3, CRP, FCGR3B, IL2RA, IL4, KIR3DL2, MECP2, PBX1, STAT4, AIM2, PTPN22, APOH, BCR, CALR, CAMK4, CASP1,
CD44, CREM, CYBB, DECR1, F3, F5, FCGR2A, FLII, GEM, CBLIF, HRES1, IFI16, IFN1@, IGHG3, IL18, IRAK1, IRF7, ISG20, ITGB2, KIR3DL1, MBL2, RFX1, CXCL12, STAT1, STAT3,
TLR4, VEGFA, HDAC6, BTG3, F11R, BANK1, MYDGF, MAVS, MIR146A, MIR21, ACTB, ADAM10, ANXA6, FASLG, AR, ARR3, BCL2, TNFRSF17, PRDM1, CXCR5, CAMP, CASR, CD19, MS4A1, CD38,
CD40, CD69, CD72, CDR1, CTNNB1, CXADR, ETS1, XRCC6, GATA3, HMGB1, IFNAR1, IL1A, CXCL10, KIR2DS1, LEP, LGALS3, LGALS9, SH2D1A, MMP9, MTHFR, MYD88, NCF2, NOS3, P2RX7, PDCD1,
PPARD, PTPA, PRKAR1A, PRKCB, REN, RPS19, SLAMF1, SPG7, SSB, TGFB1, TGFB3, TLR2, TRPM2, TNFSF4, VCAM1, CXCR4, APOL1, TNFSF13, MBD2, HDAC9, NR1I3, TRIM13, CXCL13, SIRT1, PADI4,
CD274, IL21R, IRAK4, TLR8, IL17D, TREM1, KRT20, IGAN1, VSIR, SRCIN1, FAM167A, UBASH3B, SLAMF6, RBM45, EMB, IL27, NEAT1, STING1, SLEB4, MIR125A, MIR148A, MIR155, MIR31, CXADRP1, MIR663A,
ABCA1, ACR, ACP5, ADD2, PARP1, AGER, AKT1, ABCD1, ANXA2, APOE, KLK3, FAS, SERPINC1, ATF3, BGN, BST2, TSPO, C1QC, C4B, CAST, CASP6, CASP8, CASP9, CAT, RUNX1T1,
CBL, CD1D, CD2, CD247, CD8B, CD80, CD36, ENTPD1, CD48, CDK1, CDH13, CDKN1A, CD52, AKR1C4, CHRM3, CCR5, COX8A, CREBBP, CRH, CRK, MAPK14, CSF1, CSF3R, CTBP2, CX3CR1,
DLAT, DNASE1, DNMT3A, DNMT3B, ARID3A, ATN1, TSC22D3, DUSP4, EFNA2, EGFR, EGR2, EIF4EBP1, ELF1, EPHX2, EPO, ERBB2, ERN1, F2, F10, F12, FCER1G, FCN2, IFI6, GFI1, GPI,
CXCR3, GPER1, GRN, GRIN2A, H1-0, CFH, CFHR1, HGF, HIF1A, HLA-C, HLA-DQA1, HLA-H, HMGN2, HNRNPC, HSPA4, HSPA5, HSPG2, IFI27, IFNAR2, IFNB1, IFNR, IL1RN, IL15, IL16, TNFRSF9,
IRF6, ITGAE, ITGAX, KIF5A, KIR2DL4, LAG3, LBR, LCN2, LCT, LDLR, LY6E, CD180, MCL1, CD46, MFGE8, CIITA, AFF1, MMP2, MMP11, MNAT1, MPL, MPO, MRC1, MSH5, MT-CO1,
NUCLEOLIN, NEDD9, NF1, NFKB1, NHS, NOTCH1, PNP, NT5E, OCA2, PC, PCNA, PDE7A, PF4, PGK1, SERPINA1, PON1, PPARG, PRKCA, PRKCD, MAP2K1, MASP1, PSMD9, PTGS1, PTGS2, PTPN6,
PTPN11, PTPRC, PTX3, RELA, RELB, TRIM27, RPL17, RPS6, S100B, SERPINB3, CCL3L1, CCL14, CX3CL1, SDC2, SELP, SRSF1, SH3BP2, SLC4A1, SIGLEC1, SNCA, SNRNP70, SNRPA, SNRPB, SRI, SUV39H1,
SYK, SYT1, ADAM17, ZEB1, TG, THAS, TIMP3, TNFAIP3, TNFRSF1B, TPO, HSP90B1, TRAF2, TRAF6, TRPC6, TYK2, UMOD, VDR, EZR, VIM, VIP, VWF, AIMP2, TAM, H4C9, H4C1,
H4C4, H4C6, H4C12, H4C11, H4C3, H4C8, H4C2, H4C5, H4C13, H4C14, NR0B2, OASL, BECN1, DGAT1, MBTPS1, TNFSF12, TNFSF9, IER3, FCGR2C, ATG12, XPR1, GRAP2, EIF2AK3, ATG5, MACROH2A1,
KLK4, SPATA2, TNFSF15, HNRNPDL, PSME3, MAEA, TNIP1, TRIM38, ZNRD2, ANP32B, PROCR, AHSA1, SH2B2, DCTN6, C1QL1, LILRB4, LILRA3, CORO1A, PADI2, SYNPO, KLRK1, PLA2R1, ATF6, DKK1, ZNF423,
KDM6B, NBEAL2, BRD4, TNFRSF13B, RNF19A, POLDIP2, PHGDH, PDCD4, TBX21, ERVW-1, DUOX2, TMED7, NT5C3A, IL23A, CD244, DUOX1, RIPK4, LARP6, CHST12, APOM, IFNK, SPHK2, BDH2, SLC12A9, SCYL1,
MRTFA, PHRF1, HAMP, HIVEP3, RFH1, BACH2, ERVK-6, GORASP1, IL25, WNK1, VTCN1, CD276, LBH, ELOF1, IL33, DNER, ORMDL3, PRRT2, IL17F, NLRP3, CGAS, CTHRC1, H4C16, H3C14, DOCK11,
IL34, IL23R, BTLA, CENPV, TIGIT, SGMS1, IFNL3, RSPO1, H3C15, TICAM2, VGLL3, LBX1-AS1, MIR142, MIR145, MIR150, MIR224, MIR23B, MIR29B1, MIR29B2, MIR17HG, TNFSF12-TNFSF13, WG, H4C15, H3C13, MIR633,
SIGLEC14, H3C9P, TMED7-TICAM2, RPL17-C18orf32, KLRC4-KLRK1, ERVK-20, ERVW-4, LOC102723971, H3P23
